Disease: Embryonal Rhabdomyosarcoma
Species: Homo sapiens
Database: DisGeNET, curated associations
UMLS: C0206656
Class: Neoplastic Process

Associated genes (8):
- SLC67A1 (solute carrier family 67 member 1): score 0.40; ORPHANET; 1 papers
- MYOD1 (myogenic differentiation 1): score 0.37; CTD; 1 papers
- YAP1 (Yes1 associated transcriptional regulator): score 0.36; CTD; 1 papers
- BUB1B (BUB1 mitotic checkpoint serine/threonine kinase B): score 0.32; CTD; 1 papers
- DMD (dystrophin): score 0.31; CTD; 1 papers
- ARID1A (AT-rich interaction domain 1A): score 0.30; CTD; 1 papers
- SETD2 (SET domain containing 2, histone lysine methyltransferase): score 0.30; CTD; 1 papers
- BCOR (BCL6 corepressor): score 0.30; CTD; 1 papers
